Set: cenpf
Organism: Homo sapiens
Source: Harmonizome dataset GeneRIF Biological Term Annotations
Set type: biological term
Association: gene-biological term associations from literature-supported statements describing functions of genes
Measurement: association by literature curation
centromere protein F, 350/400kDa. This gene encodes a protein that associates with the centromere-kinetochore complex. The protein is a component of the nuclear matrix during the G2 phase of interphase. In late G2 the protein associates with the kinetochore and maintains this association through early anaphase. It localizes to the spindle midzone and the intracellular bridge in late anaphase and telophase, respectively, and is thought to be subsequently degraded. The localization of this protein suggests that it may play a role in chromosome segregation during mitotis. It is thought to form either a homodimer or heterodimer. Autoantibodies against this protein have been found in patients with cancer or graft versus host disease. [provided by RefSeq, Jul 2008] (NCBI Entrez Gene Database, 1063)

Genes (8):
GMNN, RAB5A, BUB1, FOXM1, CENPF, CDK13, HOOK2, H3C7
